Organism: Mus musculus
Source: miEAA, miRWalk GO mature

microRNAs (10):
mmu-miR-297a-5p, mmu-miR-17-5p, mmu-miR-135a-5p, mmu-miR-20a-5p, mmu-miR-15a-5p, mmu-miR-155-5p, mmu-miR-16-5p, mmu-miR-301b-3p, mmu-miR-34b-5p, mmu-miR-541-5p

microRNA set: GO0051425 ptb domain binding
